RNA Polymerase I Transcription
Rattus norvegicus, Reactome, Enrichment Map gene sets

Identifier: R-RNO-73864.1
Note: members projected from human orthologs

Genes (63):
- Hist1h2bo (histone cluster 1 H2B family member O)
- Hdac1 (histone deacetylase 1)
- Gatad2a (GATA zinc finger domain containing 2A)
- Polr1c (RNA polymerase I and III subunit C)
- Taf1b (TATA-box binding protein associated factor, RNA polymerase I subunit B)
- H2ax (H2A.X variant histone)
- Taf1c (TATA-box binding protein associated factor, RNA polymerase 1 subunit C)
- Taf1d (TATA-box binding protein associated factor, RNA polymerase I subunit D)
- AC109542.1
- H4c1 (H4 clustered histone 1)
- Hdac2 (histone deacetylase 2)
- H2az2 (H2A.Z variant histone 2)
- H2ac10 (H2A clustered histone 10)
- Hist1h2bq (histone cluster 1 H2B family member Q)
- Mnat1 (MNAT1 component of CDK activating kinase)
- H3c15 (H3 clustered histone 15)
- Taf1a (TATA-box binding protein associated factor, RNA polymerase I subunit A)
- H2ac4 (H2A clustered histone 4)
- H2ac18 (H2A clustered histone 18)
- Mapk3 (mitogen activated protein kinase 3)
- Polr1f (RNA polymerase I subunit F)
- Polr1h (RNA polymerase I subunit H)
- Ccnh (cyclin H)
- Ubtf (upstream binding transcription factor)
- Gtf2h2 (general transcription factor IIH subunit 2)
- Cavin1 (caveolae associated protein 1)
- Cbx3 (chromobox 3)
- Polr1b (RNA polymerase I subunit B)
- Ercc2 (ERCC excision repair 2, TFIIH core complex helicase subunit)
- Polr2f (RNA polymerase II, I and III subunit F)
- Tbp (TATA box binding protein)
- Gtf2h3 (general transcription factor IIH subunit 3)
- H2aj (H2A.J histone)
- H2bc12 (H2B clustered histone 12)
- LOC120098305 (DNA-directed RNA polymerases I, II, and III subunit RPABC3-like)
- Gtf2h5 (general transcription factor IIH subunit 5)
- Mbd3 (methyl-CpG binding domain protein 3)
- Polr1a (RNA polymerase I subunit A)
- Cdk7 (cyclin-dependent kinase 7)
- ENSRNOG00000062927
- Ercc6 (ERCC excision repair 6, chromatin remodeling factor)
- Chd3 (chromodomain helicase DNA binding protein 3)
- Chd4 (chromodomain helicase DNA binding protein 4)
- Mta2 (metastasis associated 1 family, member 2)
- Rbbp7 (RB binding protein 7, chromatin remodeling factor)
- Gatad2b (GATA zinc finger domain containing 2B)
- Mta3 (metastasis associated 1 family, member 3)
- ENSRNOG00000066901
- Polr2e (RNA polymerase II, I and III subunit E)
- Gtf2h1 (general transcription factor IIH subunit 1)
- Mta1 (metastasis associated 1)
- Ttf1 (transcription termination factor 1)
- Polr1g (RNA polymerase I subunit G)
- Ercc3 (ERCC excision repair 3, TFIIH core complex helicase subunit)
- Ehmt2 (euchromatic histone lysine methyltransferase 2)
- H3f3b (H3.3 histone B)
- Polr1e (RNA polymerase I subunit E)
- H2ab2 (H2A.B variant histone 2)
- H2bc1 (H2B clustered histone 1)
- Hist1h2bc
- Mbd2 (methyl-CpG binding domain protein 2)
- H2bc27 (H2B clustered histone 27)
- Rrn3 (RNA polymerase I transcription factor RRN3)
